vitamin
Homo sapiens, Harmonizome dataset GeneRIF Biological Term Annotations

Set type: biological term
Association: gene-biological term associations from literature-supported statements describing functions of genes
Measurement: association by literature curation

Genes (339):
PTGER2, FOXP3, PLIN2, BCO1, ADAM17, POU1F1, UGT2B15, SIRT1, HSP90AA1, IGFBP3, IL2RA, CDKN1A, MGP, TYMS, NPPA, NOS3, PDIA3, CTNNB1, BMP4, ZNF366, VCAN, THBS1, PDGFA, MMP3, OSTN,
RFC1, SLC23A1, GSTM1, RASGRF1, IL13, CDKN1B, PTPN3, UCMA, CXCL8, NFATC1, F11, RBP4, NFE2L2, VWF, FGFR2, PHB1, KCNH1, ABCD4, SLC6A6, TP73, FAS, FLG, NQO1, OPN4, STAT6,
BIRC5, TCEAL1, CDC25C, SERPINE1, MAPK14, NR1H4, MTHFD1, CAV1, TCF3, PROS1, TP53, IL15, TTPA, PARP1, KL, IL2, GZMA, CELA3B, CYP21A2, FTO, GCM2, SLC23A2, SULT2B1, RBP2, CYP26B1,
COL3A1, PTHLH, PIAS4, FUT2, BCL2L1, RXRA, ALDH1A1, IL10, RIGI, UGT2B17, CXCL10, HDAC3, ABCB1, CYP19A1, MAPK3, MMP9, MMP2, MED1, SNAI2, MMACHC, BMP6, LMBRD1, DMP1, MME, STRA6,
GPX1, VLDLR, CD36, CYP2B6, TAS2R38, KLK5, PTGS2, HMOX1, PLIN3, TGFB1, C5AR1, TGM1, MED4, MMUT, MSH2, BCL2, GSTP1, KLK7, APOE, SNAI1, COL1A1, SHMT1, IPO4, UGT1A1, MIR21,
VDR, BCO2, CD40LG, STAT1, CD47, GH1, TCN2, MAPK1, IL7R, CASR, SNW1, TLR2, IGF2, CD55, NCOR1, ERCC2, FGF23, CYP27B1, SLC2A1, CRP, RGN, MMADHC, ETS1, NPPB, NR4A1,
LRP1, CYP24A1, GSR, SHH, CYP26A1, MN1, MAT1A, SLCO1A2, IFNB1, LRP2, PLTP, SREBF1, ACE, CYP2R1, IL1B, TNNI3, ANXA2, PON1, CBLIF, APOA1, PPARG, HAMP, IL1A, GCLC, APOA5,
CYP4F2, INSR, POSTN, TNF, FN1, CYP3A5, FOLH1, IL6, VNN1, SGPP2, AFM, GGCX, CYBA, ACP5, F7, VKORC1, IVL, HLA-DRB1, STC2, PRNP, TNFSF11, MIR15A, IGF1, CEACAM1, MIR98,
DDIT4, CD44, HNF4A, VKORC1L1, MR1, TNFAIP3, APOB, F8, GC, BAG1, NFKBIE, SPP1, AKT1, CLDN2, MTHFR, HR, F2, RBP1, LCN1, FADS2, ANXA6, DKK1, RARA, IFNL3, FASLG,
TRPV6, KLK3, SLC27A5, IL23A, HIF1A, DUSP1, DEFB4A, ALOX5, IGFBP6, FOLR1, IL17A, COPS2, CYP2C9, CDX2, CD200, NADSYN1, MMAA, CEL, CYP11A1, PPARA, PRKCA, LPL, CCN1, NPC2, GDF15,
IL4, CRTAM, SEC14L2, CD320, SCARB1, NCOR2, BGLAP, CAMP, CD274, SP1, ADIPOQ, RAF1, PTH, WNT1, ACSL3, ENPEP, TNFRSF11B, IGFBP1, COMT, HGF, PGR, TLR4, MTR, AR, CLDN12,
MYC, MIR20A, CXCL1, IFNG, ZFP36, ESR2, SMAD3, HP, ISX, PPARGC1A, OAT, LRP5, TNFSF4, ALDH1A2, NOTCH1, NCOA4, MLH1, CCL2, TCF7L2, PTPN2, NFKBIA, TGFBR1, SMAD2, CUBN, DST,
BMP2, PLAUR, GAS6, CBS, CST5, HPGD, PDXP, MAFB, DHCR7, C4BPB, GTF2B, BAX, CYP27A1, ESR1, PEA15, NFKB1, LRAT, NOD2, SOD1, BECN1, GSTT1, FADS1, MC1R, F9, CYP3A4,
ALB, AMH, RARG, MAP4K1, MTOR, UBIAD1, MTRR, ADH1C, CFTR, IGFBP4, DBP, HOXA10, NR1I2, PRKACA
